microRNA set: NONHSAG007470
Species: Homo sapiens
Database: miEAA, NPInter mature

microRNAs (13):
hsa-miR-130a-3p, hsa-miR-15b-5p, hsa-miR-23a-3p, hsa-miR-23b-3p, hsa-miR-23c, hsa-miR-33a-3p, hsa-miR-33b-3p, hsa-miR-362-5p, hsa-miR-370-3p, hsa-miR-433-3p, hsa-miR-490-3p, hsa-miR-500b-5p, hsa-miR-543
